Gene set: PMC10363146-41598 2023 38681 MOESM1 ESM.pdf-483-MYLK MYLK
Species: Homo sapiens
Database: Enrichr library Rummagene kinases
Study: PMC10363146
Set type: gene sets mined from supplementary tables of open-access papers
Resource: https://rummagene.com/

Genes (22):
RPL7 HSPD1 HIPK4 TNFRSF10A SERPINB6 TMEM67 SNAPC1 PCID2 RARRES1 TNFRSF10B YOD1 TNFRSF10C PHB2 SLC44A4 SIGLEC6 KCTD4 TNFRSF10D CRIM1 RIOK1 CNN1 ACSL5 CD33
